Set: 12509443-Table1
Species: Homo sapiens
Database: Harmonizome dataset GeneSigDB Published Gene Signatures
Study: PMID:12509443
Link: http://genesigdb.org/genesigdb/signaturedetail.jsp?signatureId=12509443-Table1
Set type: PubMedID
Association: gene-PubMedID associations by PubMedID of publication reporting gene signature
Measurement: association by data aggregation

Genes (110):
- PTGER3 (prostaglandin E receptor 3)
- PIM1 (Pim-1 proto-oncogene, serine/threonine kinase)
- GFI1 (growth factor independent 1 transcriptional repressor)
- ITGAV (integrin subunit alpha V)
- TNF (tumor necrosis factor)
- HIF1A (hypoxia inducible factor 1 subunit alpha)
- JUN (Jun proto-oncogene, AP-1 transcription factor subunit)
- ITGA2 (integrin subunit alpha 2)
- EGR2 (early growth response 2)
- THBD (thrombomodulin)
- GFPT1 (glutamine--fructose-6-phosphate transaminase 1)
- SNX19 (sorting nexin 19)
- BCL2 (BCL2 apoptosis regulator)
- PCDH8 (protocadherin 8)
- IL1A (interleukin 1 alpha)
- IRF1 (interferon regulatory factor 1)
- SERPINB2 (serpin family B member 2)
- PLAU (plasminogen activator, urokinase)
- CPSF6 (cleavage and polyadenylation specific factor 6)
- PTPN1 (protein tyrosine phosphatase non-receptor type 1)
- ESM1 (endothelial cell specific molecule 1)
- CXCR4 (C-X-C motif chemokine receptor 4)
- CXCL2 (C-X-C motif chemokine ligand 2)
- CD55 (CD55 molecule (Cromer blood group))
- GAD1 (glutamate decarboxylase 1)
- TNFAIP3 (TNF alpha induced protein 3)
- IL1B (interleukin 1 beta)
- XBP1 (X-box binding protein 1)
- PLK2 (polo like kinase 2)
- HBEGF (heparin binding EGF like growth factor)
- CTF1 (cardiotrophin 1)
- NFE2L2 (NFE2 like bZIP transcription factor 2)
- CCL3L1 (C-C motif chemokine ligand 3 like 1)
- LIF (LIF interleukin 6 family cytokine)
- CBLN1 (cerebellin 1 precursor)
- C7 (complement C7)
- MAP2K6 (mitogen-activated protein kinase kinase 6)
- MBL2 (mannose binding lectin 2)
- DDX3Y (DEAD-box helicase 3 Y-linked)
- NAV3 (neuron navigator 3)
- PPAT (phosphoribosyl pyrophosphate amidotransferase)
- CXCL8 (C-X-C motif chemokine ligand 8)
- PMAIP1 (phorbol-12-myristate-13-acetate-induced protein 1)
- DDX3X (DEAD-box helicase 3 X-linked)
- PDE4B (phosphodiesterase 4B)
- AKT3 (AKT serine/threonine kinase 3)
- OSGIN2 (oxidative stress induced growth inhibitor family member 2)
- MYC (MYC proto-oncogene, bHLH transcription factor)
- SLC9A6 (solute carrier family 9 member A6)
- CCL2 (C-C motif chemokine ligand 2)
- PPP1R8 (protein phosphatase 1 regulatory subunit 8)
- TLR3 (toll like receptor 3)
- NR4A3 (nuclear receptor subfamily 4 group A member 3)
- CSF1 (colony stimulating factor 1)
- CXCL10 (C-X-C motif chemokine ligand 10)
- GCH1 (GTP cyclohydrolase 1)
- NOMO3 (NODAL modulator 3)
- NR4A1 (nuclear receptor subfamily 4 group A member 1)
- NFKBIA (NFKB inhibitor alpha)
- TNFAIP6 (TNF alpha induced protein 6)
- KBTBD11 (kelch repeat and BTB domain containing 11)
- RASGRP1 (RAS guanyl releasing protein 1)
- DUSP2 (dual specificity phosphatase 2)
- PTGS2 (prostaglandin-endoperoxide synthase 2)
- CHL1 (cell adhesion molecule L1 like)
- SOX9 (SRY-box transcription factor 9)
- NAB1 (NGFI-A binding protein 1)
- TFAP2C (transcription factor AP-2 gamma)
- MORC2 (MORC family CW-type zinc finger 2)
- PPP1R15A (protein phosphatase 1 regulatory subunit 15A)
- IER3 (immediate early response 3)
- RGS16 (regulator of G protein signaling 16)
- CCL4L2 (C-C motif chemokine ligand 4 like 2)
- CYP1B1 (cytochrome P450 family 1 subfamily B member 1)
- REL (REL proto-oncogene, NF-kB subunit)
- RIPK2 (receptor interacting serine/threonine kinase 2)
- PLK3 (polo like kinase 3)
- ANOS1 (anosmin 1)
- KCNA3 (potassium voltage-gated channel subfamily A member 3)
- CENPA (centromere protein A)
- NFKB2 (nuclear factor kappa B subunit 2)
- BCL2L2 (BCL2 like 2)
- CITED2 (Cbp/p300 interacting transactivator with ED-rich tail 2)
- PHACTR2 (phosphatase and actin regulator 2)
- PTGER2 (prostaglandin E receptor 2)
- ZBTB43 (zinc finger and BTB domain containing 43)
- OLR1 (oxidized low density lipoprotein receptor 1)
- TWIST1 (twist family bHLH transcription factor 1)
- CXCL3 (C-X-C motif chemokine ligand 3)
- CCNO (cyclin O)
- BIRC3 (baculoviral IAP repeat containing 3)
- SNAI1 (snail family transcriptional repressor 1)
- CCND3 (cyclin D3)
- GCNT1 (glucosaminyl (N-acetyl) transferase 1)
- JUNB (JunB proto-oncogene, AP-1 transcription factor subunit)
- SREBF1 (sterol regulatory element binding transcription factor 1)
- FGF9 (fibroblast growth factor 9)
- B3GNT2 (UDP-GlcNAc:betaGal beta-1,3-N-acetylglucosaminyltransferase 2)
- LPL (lipoprotein lipase)
- TGFBR3 (transforming growth factor beta receptor 3)
- CXCL1 (C-X-C motif chemokine ligand 1)
- KLF10 (KLF transcription factor 10)
- GLS (glutaminase)
- ICAM5 (intercellular adhesion molecule 5)
- CCL3 (C-C motif chemokine ligand 3)
- TRIM66 (tripartite motif containing 66)
- ITPKB (inositol-trisphosphate 3-kinase B)
- CSF3 (colony stimulating factor 3)
- ARHGAP29 (Rho GTPase activating protein 29)
- NET1 (neuroepithelial cell transforming 1)
